Organism: Mus musculus
Source: Alliance of Genome Resources disease annotations
Evidence codes: IEA electronic annotation; TAS traceable author statement

Associated genes (1):
- Ube3b (ubiquitin protein ligase E3B): implicated, TAS (Ube3b<tm1a(EUCOMM)Hmgu>) PMID:30808755 | implicated via orthology, IEA based on UBE3B (Hsa)

Disease: Kaufman oculocerebrofacial syndrome
A syndromic intellectual disability characterized by developmental delay, growth retardation with a small head circumference, facial dysmorphisms, and low cholesterol levels that has material basis in homozygous or compound heterozygous mutation in the UBE3B gene on chromosome 12q24.11.
Identifier: DOID:0111456
Synonyms: blepharophimosis-ptosis-intellectual disability syndrome; blepharophimosis-ptosis-mental retardation syndrome; BPIDS; BPID syndrome; KOS; oculocerebrofacial syndrome, Kaufman type
Parent terms: is a autosomal recessive disease; is a syndromic intellectual disability; is a blepharophimosis; is a microcephaly; is a syndrome; is a Facies; is a Congenital Limb Deformities
